Disease: Erlenmeyer flask deformity of the femurs
Species: Homo sapiens
Database: DisGeNET, all sources
UMLS: C1855895
Class: Finding

Score 0.1 to 0.3 (7):
CLCN7 GBA1 PSAP PLEKHM1 ABCC9 TCIRG1 ANKH
